Organism: Rattus norvegicus
Source: Gene Ontology annotations
Aspect: molecular function
Evidence codes: IEA electronic annotation; ISO sequence orthology

Genes annotated directly (1):
- B4galt7 (beta-1,4-galactosyltransferase 7): enables, IEA; ISO

GO term: xylosylprotein 4-beta-galactosyltransferase activity
Catalysis of the reaction: UDP-galactose + O-beta-D-xylosylprotein = UDP + 4-beta-D-galactosyl-O-beta-D-xylosylprotein.
Identifier: GO:0046525
Synonyms: UDP-galactose:xylose galactosyltransferase activity
Parent terms: is a UDP-galactosyltransferase activity; is a catalytic activity, acting on a glycoprotein
